KMT2B (lysine methyltransferase 2B) (part 5 of 8)
Homo sapiens, GTRD 20.06

Method: at least one ChIP-seq meta-cluster of the factor in the promoter, -1000 to +100 bp from the transcription start site

Bound genes, continued:
TFEB, RN7SL813P, SNORA21, TNC, CABCOCO1, SLC37A2, ENSG00000278977, PTPN4, ARL10, KRT16, DTNBP1, LINC00114, BRD1, GCDH, LRP10, PHLPP2, KAT5, ZNF143-AS1, HCRTR1, ADCY10, ENSG00000262879, POLD2, TMEM132E, STON1, AC053503.5,
APOBEC3A, HROB, UNC13D, AC133065.1, MIR6508, FUT8, PAX8-AS1, NQO1-AS1, GCN1, HNF4A, DNAJB13, APOLD1, BRPF1, ADRB1, KANK1, ZNF70, ENSG00000283332, HIP1R, TSFM, ARMC9, ENSG00000255508, ENSG00000262810, ENSG00000237987, LINC01249, ENSG00000257252,
ZNF24, ENSG00000279748, RAPH1, PRKAR1A, FAM135A, TSKU, COL6A4P1, CDK5, ENSG00000246323, LOC613206, ENSG00000214559, DLAT, FAM156A, FRG1JP, BUD31, RAB44, ENSG00000250129, LINC02547, YPEL3, AURKA, UGGT2, USP2, UBR3, ENSG00000273674, WNT2B,
SPSB4, DAPP1, MBLAC2, LINC01227, KHDC1-AS1, DDX47, LINC00355, A1CF, KCNQ1, AP000487.2, ALMS1, ENSG00000258653, PENK, MANBA, ARMC2, LIAT1, FAM135B, AL355482.1, LOXL2, LOC124900372, ENSG00000229120, ENSG00000237008, ENSG00000268564, MIR3176, ZNF597,
RPS26, RBL1, LOC105378305, SLC7A5, LRRC32, MIR4492, LOC124902079, BDKRB1, ARX, MIR1258, INTS5, ENSG00000233848, AP005329.3, PLCD4, AL645939.4, PLEKHG6, RN7SKP114, NTMT1, DBNDD1, ZNF480, PATL1-DT, ENSG00000261832, LINC01003, ARHGAP32, RPS20P9,
ITSN1, CCN1, SLC25A4, CABIN1, SH2D2A, JUP, DCPH1, SGK3, MIR6855, ENSG00000215878, LRP8, FKTN-AS1, LOC124905170, LINC01441, JHY, TSTD1, ATL1, NPHP4, DEFB1, LINC01531, MIR4434, PABPC1, MAPK8IP1, ENSG00000227702, AC076968.1,
SEC22C, ADAMTS20, RNVU1-2A, OAS2, TTLL4, DGLUCY, DNAJC25, ENSG00000223791, PGM2, ECHDC1, LCAT, ENSG00000252139, RALGPS1, IMPG1, AL513523.3, C2orf66, CXCL16, ZNF436-AS1, EGLN3, SPAG1, MECR, NOC2LP1, ATG2A, ENSG00000279227, ENSG00000283234,
DHRS11, YBX2, PAM, NID2, TMEM176A, MIR4536-1, MIR3918, PLAA, ENSG00000279329, ENSG00000227195, ADGRE5, ENSG00000249776, RBM34, ENSG00000266955, GIN1, GLMN, ZNF512, SMG5, EPHA10, AC026461.3, DOP1B, LOC124906194, GATA4, DDX18P3, ACSBG2,
MYOM2, RNU4-47P, MVD, DDX56, LHX4, TRCR1, ZNF202, IREB2, SAMD5, TBL1XR1, LINC01686, LINC02476, ARPC5L, PKP4-AS1, MED31, SEC24C, ID3, LINC02643, PHF8, FAM110A, ENSG00000255486, ENSG00000233352, KCNN3, MOB3A, GRIN2C,
CCDC144NL, SNRPB2, SERGEF, AGR3, GOLGA1, LIG4, LOC107984643, CHAF1B, CAAP1, MYO1A, RPL22, ENSG00000236307, BX284668.6, HAUS7, SLC44A3-AS1, MIDEAS-AS1, PPP1R3D, ENSG00000214759, HOMER2, ADK, ENSG00000214552, HES6, HTR1D, ENSG00000280304, LBHD2,
CAPSL, ZBTB6, AL121890.5, BLVRB, AMBP, ENSG00000217178, CBY1, RNU6-7, FOXM1, UNC13B, PALM2, FBXL4, SAPCD2, CHKA, RHOC, BEND7, RN7SL337P, MCPH1, ENSG00000274500, AMZ2, MSRB1, ENSG00000267120, GID4, PAQR3, UBE2E2-DT,
ENSG00000279275, ORAI1, CYREN, MIR4449, ENSG00000283635, AC104564.2, ENSG00000270761, VCF1, CCZ1B, ENSG00000263370, FCRLA, WDR7, ENSG00000265888, CHRNA3, CNST, CACNA1D, CRYBG2, TEX28, PSME4, HMGN1P33, ABAT, DNAH14, AP003027.1, ENSG00000259235, LYNX1,
ENSG00000249798, H3C4, PPFIA3, RPAP2, MOB4, ENSG00000224237, PPP2R5D, UBAP1L, UBAC2-AS1, RNU6-946P, NDUFB11, AC007993.2, ENSG00000247735, MOCS1, TRIM59, HSD17B2, AC079248.1, AC008897.2, AC005332.4, OR52H1, ZNF121, QTRT2, NAGPA-AS1, CDC73, CDC123,
PCAT7, ALKBH2, EMC1-AS1, CX3CL1, SH3D19, ENSG00000237601, RPS6KA6, SPTLC2, CASP2, GTPBP4, ENSG00000229947, ZNF528-AS1, RN7SKP141, FBXW7, EMC6, AC243585.2, IP6K2, GPSM1, PARP11, PIK3R4, AL136131.2, CD53, LAMP3, FGF6, ZNF33A,
BLMH, ZFAND4, LOC101929269, TNIK, PRPF40B, PGCKA1, PPP2R5C, PARGP1, ENSG00000267101, SRPK2, IER3, AC069148.1, HOXC13-AS, RO60, NEK9, C16orf95-DT, TRMT61A, AC005540.1, CACNG2, AC084864.1, ENSG00000256950, LINC00382, TOR1A, KCTD2, EDA,
AC002310.4, CD4, ZBTB37, TMEM256, STAG2, ZNF775, MIR6068, NCKIPSD, PLA2R1, CLDND1-AS1, CXADR, RPL7P50, CLN5, C11orf96, FAM167A-AS1, ERGIC2, MRPL15, TRIM36, APOF, NUP93-DT, CRLF3, ENSG00000278952, AL357078.1, ENSG00000223473, EOLA2-DT,
ARHGAP17, DHODH, LOC283683, ENSG00000270688, SMYD2, PI4KB, ASNSP1, MEF2D, MAP1S, ENSG00000250496, ENSG00000277755, MAGIX, ANKLE2, AC011990.1, WARS2, ENSG00000258777, LRRFIP1, ENSG00000223986, CEP85L, SHISA8, AL157762.1, DTX3, ENSG00000260213, ENSG00000241350, RASSF2,
SNHG5, LINC03015, MIR301B, OPRL1, SOAT2, MRPL10, RPL15, BID, AC084018.2, ABITRAM, AC067817.1, ETNK1, ENSG00000258074, CLEC11A, CR1L, ENSG00000281126, WIZ, PIGZ, RAD1, PARG, GRM1, SNAP25-AS1, U3, ANKRD39, ZSCAN20,
TMEM41A, PLP2, MIR6825, SURF6, SIX5, CNOT2, MRPL39, GGCX, MAPK9-DT, PLEC, USP54, COL16A1, MDK, PYGL, PCDH7, ENSG00000235371, SPATA12, MIR339, TMEM11-DT, ZNF281, NRIP3-DT, CCDC146, LINC00654, LRR1, VPREB3,
OGDHL, ADAM10, AC112721.2, APP, LRFN3, TMEM141, RPL7AP36, SLC41A2, NAV2-AS4, ENSG00000280277, AL358933.1, NUDT19, ENSG00000227141, ENSG00000269476, CALHM2, HIBADH, SGK1, PSIP1, COQ5, CPNE4, AC004522.3, SYNE3, NDC1, ALG10, ZFPM1,
STK25, GRB7, BLNK, OR1L6, DIPK2A, GPATCH2, AC008403.3, CSE1L, SRRM1, TMEM35B, AP000873.4, MCUR1-AS1, ORM1, C1orf174, MIR1915, ZNF329, ITGA1, RPL12P12, ABHD5, DHX9, HEBP2, ENSG00000232208, WNT9B, MAP3K3, LINC01732,
ENSG00000258082, CES2, ENSG00000215156, BLOC1S6, ENSG00000186448, LOC105375614, GNAT1, RNVU1-26, ZNF266, RPL34-DT, RPS14, FOXK1, ENSG00000271707, PEG3, LINC01322, C9orf78, AC118553.1, ENSG00000254678, PLEKHF2, GRIPAP1, TICRR, G2E3, TTC3, MCUB, JMJD7-PLA2G4B,
PROSER2, RMND1, NCKAP1, TOMM20L, SYNRG, ZNF431, CCNK, LRATD2, ENSG00000260641, CHST13, USP39, UGGT1, AL355472.2, ATXN1, CEP162, COPS8-DT, ZNF286A, ENSG00000279650, ENSG00000184220, AC011511.3, ENSG00000226520, TRAV1-1, ENSG00000253564, CSF2RB, ZDHHC15,
EXOC1, CA13, ENSG00000269054, SP6, AC009063.1, AXIN1, ZNF461, ENSG00000228364, MIR6780B, CTDP1, NFAT5, USH1G, GRM8, SLC33A1, UCN, ERICH6-AS1, SPINDOC, ENSG00000272162, ACOT4, SMARCB1, LRRC63, ENSG00000239524, BIRC5, GPR18, ENSG00000270775,
ENSG00000270701, AC008154.2, ENSG00000266981, IGDCC3, VAMP5, ENSG00000269110, SORCS3-AS1, ENSG00000280340, DLG1-AS1, LOC105369167, DDX43, AP001189.5, STX5, CBX4, MBTD1, ANKRD49, LINC01547, ITPRIP, FMN1, ENSG00000243744, TSPEAR-AS1, PRSS57, GNAS, ENSG00000273472, SNAP91,
TPI1P2, ELOVL4, ENSG00000231920, LINC02774, CAPZA2, LGR4, SNAP25, LOC101927588, MAGEA12, NTN1, SPAG5, OR2AD1P, NCS1, MKRN2OS, TRAJ3, PPP6R1, KCNK1, ENSG00000276375, ZBED6, CCDC141, AC034234.1, RNU6-1020P, BIRC6, POU3F2, SLC1A4,
CLSTN2, FHL3, PLCG1-AS1, TMEM44, SREK1IP1, CDCP1, PEDS1-UBE2V1, AC087257.1, SSR3, HSF1, NPAS4, KLK6, HMGA2, RNASEH1, UBE2L6, ENPP1, ENSG00000254286, RBM4B, LAT, PLSCR3, REEP1, POC1A, GAS6-DT, HLA-DMB, ENSG00000225098,
ARL14EPL, LCEP1, TMEM123, ZC4H2, LOC124905176, IFIH1, URGCP, ENSG00000228750, PRTFDC1, AC068418.1, SNORD1C, ZNF526, MIR4477A, C15orf61, FRY, AC016933.1, SNCB, KLHL26, AC016876.3, MPP7, MDFIC, BTG4, ADAM22, CFB, C1orf105,
SMTNL2, ZNF687, PLA2G6, DKK4, EID3, MIR4634, ENSG00000232202, CHMP3, ENSG00000258048, GINS1, SMN2, CEMIP2, UQCRC1, TIMMDC1, NECAB3, PYCR3, AL023806.1, GTF2H3, PGR, ANKIB1, SETD1A, EFR3B, RPSAP52, TSC2, AL121985.1,
PTPRO, GLMP, NPC1, XPO4, TUBE1, NDUFS1, C1orf21-DT, TRPV3, TRIP6, SRGAP2C, CLEC4E, UPF3A, DOCK7, SEC14L4, SLC2A14, SPTSSB, AL391069.3, LAMB1, SAXO4, AC112907.1, CSAG4, ZNHIT1, AC106871.1, ENSG00000271949, ENSG00000280122,
RILPL2, CCL3-AS1, FZD7, LSM12, NLRP4, RPL37P25, ENSG00000245059, SLC17A1, ENSG00000256540, CDKN1C, ZNF252P-AS1, ENSG00000279397, RPS10P3, AC096992.2, AVPR1B-DT, AC106028.2, SDHAF2, PANK4, STXBP1, FTX, MCUR1, ZNF737, CBLN3, STEAP4, GADD45A,
KLHL22, DRC10, CNTD1, HMGB1P50, LRMDA, TIMM13, TAF7, VAMP8, RSRC1, LOC124900324, AC015813.1, MIR146B, KLHL36, ZNF628, ENSG00000283201, SLC5A2, POU2F1, ENSG00000273217, TECTB, MAIP1, ENSG00000226554, CAV2-DT, H2BC26, COQ10B, TCEANC2,
KCP, FMNL1, ENSG00000213297, SESN2, VNN2, ENSG00000231827, MIR4279, DYNLT1, KHDC4, TRAFD1, JOSD2, SNORD46, LOC124904686, LAMTOR3, ENSG00000226067, MAP3K20, PIK3CD-AS1, AC103993.1, RAB1B, ATG3, NPHP3-ACAD11, ENSG00000267590, NUDT21, H1-4, PSMD12,
TFCP2L1, AL157400.5, ENSG00000281348, ENSG00000272081, LNPEP, CEP19, VRK2, ENSG00000258657, ZNF519, LINC01805, MIR130AHG, EDAR, GPR153, WDR43, ITPR1, HYCC2, MTFMT, RN7SL575P, RNF217, PCBP2, CD55, IGSF23, CEP290, GOLM2, AL035427.1,
ENSG00000224418, PFKM, MALT1, SLC35A2, ENSG00000232098, MPPE1, H2BC7, WDR53, LINC01399, ENSG00000253582, ZNF821, TMEM98, SDE2, NAMPT-AS1, RPL23AP82, RARA, HLA-F, EPHB4, TOM1L2, GANAB, BCL7C, FAM50A, DNAAF11, SNX10-AS1, ATG16L1,
ENSG00000214999, DNAJB12, PMS2CL, CDK10, OTUD5, BAIAP2L1, PDPR2P, ANKRD17-DT, MMP14, TEN1-CDK3, MIR451B, DTD1, NOVA1, MDP1, MRPL32, TKTL1, PDLIM4, FAM47E-STBD1, COX7B, H2AC13, HOXB4, LOC105376314, SAC3D1, STK32B, SMAP2,
ZBED4, ENSG00000197943, WHRN, NRBF2, MIRLET7IHG, PSMB8, RN7SKP37, TFAP4, AC133540.1, SH2D5, HMG20A, ENSG00000213962, RNA5SP283, ENSG00000272274, ENSG00000280053, RTN1, MNDA, RCSD1, NAP1L1, LINC02236, CRYGC, C3orf18, AL357140.2, SSTR5, ENSG00000263934,
ENSG00000233036, CSTA, TRAPPC6A, ZSCAN16-AS1, ENSG00000259060, KLHL2, PIK3AP1, CDH22, CUEDC2, ENSG00000240875, CLTA, OR51F2, ENSG00000227072, FOXO4, PLEKHN1, RPLP2, DALRD3, GLIPR1L2, SLC35A3, ZNF493, PPAT, TUT1, STAG3L1, ZYG11A, SRP72P2,
TNRC18, CCDC124, ENSG00000273249, MRPS15, SRPK3, SHKBP1, RN7SL3, PDZK1, GPR89P, PJVK, FTCD, MBD5, CCDC22, RN7SKP98, MOXD1, ZNF483, DSC3, ADGRB2, TRPC1, STXBP3, AC011131.1, ENSG00000226314, MIR7850, LINC02610, YTHDF3,
LCT-AS1, MIR9-1HG, YES1, ENSG00000255533, ENSG00000277142, TMEM165, H2BC27P, ZBTB2, OR1J4, LOC100421173, TENM2, PTDSS1, ENSG00000268186, CHD7, FUCA2, AC012306.2, MORN1, BNIP3P11, LAT2, MIR5700, AC012506.2, WDR27, AP3B1, ERCC6, ENSG00000227036,
SLC38A2-AS1, GGT7, TRIM29, ENSG00000237138, SAMHD1, PSEN1, RPL13P5, ACVR1B, CHM, UGDH, ITGB5, ENSG00000245768, ADCK2, ZMYND11, GOSR1, ALK, HPN, MAPK14, KCNH3, SHLD2, SUMF2, MCU, ENSG00000186184, AVPI1, ORMDL2,
AC069120.1, MRPS11, CDC37, PACRG, RAD51B, MIR4727, CPOX, ZNF217, NUDC, ZNF396, S100A16, LPAR6, TMEM184A, FFAR4, AC121757.1, TSPAN2, PDSS1, CLEC16A, SLC35F6, CAMK2A, IMPDH2, AC023908.1, ENSG00000224505, CLASP1, SIGLEC1,
RNU6-517P, ENSG00000237672, ARMCX1, LAMTOR5, TRIM44, MAML3, POLR1HASP, PMS2, SPARC, UPF1, LINC01090, FOXD1, PAF1, ENSG00000251161, ENSG00000231711, METTL2A, FBN1-DT, NOL10, SMAP1, STAT6, RNVU1-23, ETNK2, TPRKBP2, RBPMS-AS1, RNU6-450P,
ESS2, DCLK2, ENSG00000279602, FARS2-AS1, HCG15, ZNF652, APOBEC3B, IGKC, ENSG00000260742, KRT20, URAHP, PPIE, DTL, SIRT5, FHAD1, CCZ1P1, NIBAN2, PLXND1, QPCT, METTL24, PDCD11, ANKUB1, CPA4, GNA15-DT, BRD7,
WDR6, ENSG00000163156, ZNF343, ENSG00000267001, FXYD6, MALL, ENSG00000272888, NUP153, THAP3, COPS2, ECD, LINC00336, NCSTN, POU2F3, TMEM109-DT, QSOX1, FRG1, PLIN5, CEP57, KLHDC8B, CHROMR, TMEM245, WDR5, LOC122394732, NFRKB,
BTF3L4, SETD5, ETF1, PDRG1, BTBD19, ENSG00000271099, PPP1R10, AC009902.3, GFER, B4GALNT1, VTI1B, MT-TR, OSBPL1A, ENSG00000232518, CNIH4, ENSG00000278993, SNCA, ENSG00000269388, AC002480.2, KCNJ2, C10orf143, EEFSEC, BBS12, NAV3, SERINC5,
CD47, OR52J3, AC099508.1, ENSG00000234509, EED, ENSG00000272714, EIF2AK1, SWSAP1, RRP7BP, MCRIP1, SEC24B, RRP7A, BMP2K, FBXO15, AC091271.1, ENSG00000272524, MAN2B2, LCLAT1, EEF1B2, CEP20, ATP5F1D, CFAP92, LIPF, GALNT1, MASP1,
ZNF219, HEY2-AS1, NPEPPS, TBC1D2B, DEFB108B, ERRFI1, AP000547.3, OLFM1, LFNG, METTL22, CTXND2, PIK3CB, FBXW9, RNA5SP60, DHX8, CENATAC, VPS25, KDM5B, GLRB, LINC02762, TCEAL9, SLC17A5, PAAF1, TUBGCP2, AC004241.4,
ARHGEF6, TDH-AS1, ANKRD36B, GFPT2, DEPDC7, OPN3, PRPF6, RNA5SP456, ENSG00000250299, EFCAB12, AP000793.1, GJC3, ATAD2B, AP003059.2, ZNF234, RETREG1, RPP25, RNF139, VCPKMT, RPAP1, STRBP, SEPTIN6, OLR1, MASCRNA, ENSG00000278342,
ENSG00000237499, AC092634.4, ENSG00000174930, MT-TH, TUBB, BDKRB2, TMEM51-AS1, ENSG00000275069, FBXO24, ACVR2A, TRAPPC3, VRK1, ENSG00000280178, RIF1, DOT1L, MUC1, AC103740.2, TTK, RAB15, TMEM109, ENSG00000186152, MIR5188, CARMIL2, NXT2, AC012485.1,
SLC9B1, ARHGAP23, CTDSPL, ENSG00000253930, SPOCD1, EEF2, ARHGDIB, LOC124909376, CNTFR, RPEP6, ENSG00000141858, AC011455.1, ANKRD55-AS1, ENSG00000259784, EID2B, ZDHHC5, MIR6512, LINC03146, STARD3, DGCR6L, ENSG00000280042, RN7SL221P, PIGK, ENSG00000254791, DMC1,
PLCL2, FALEC, TTC9-DT, ENSG00000243781, STARD6, KCNN4, MOB1A, RNA5SP101, STXBP4, MRPL20-AS1, LOC105379230, MRPL22, FAM120C, OIP5-AS1, HEATR6, ADH5, SEPTIN10, AARS2, SNRPB, ENSG00000224219, TMCC1-DT, ARHGEF38, RNU6-638P, CPEB4, TAS2R41,
IGKV1D-8, MTMR11, ZNF626, RNA5SP350, ENSG00000230024, NUDCD2, PLOD2, ENSG00000267905, RANGRF, RPL23AP5, SPINK2, ITFG2, SNORD110, SNAP23, TMEM14C, RNU5A-1, ENSG00000259843, RAB40B, VWC2L, RPS6KA2, RGPD8, PLEKHF1, KL, ITIH4, LINC03034,
GAGE13, H2AC4, ENSG00000261242, ABHD17A, OGFOD2, RNU6-993P, RPS13P4, NEK6, SCGB2A1, TSPO, ANKLE1, KLHL14, GZF1, USP20, CDK4, GPR183, SEZ6, XKR8, RPS6P16, NKG7, GDF9, FXNP2, ZNF552, GARRE1, BBOF1,
ENSG00000255568, MIR4470, NDN, CRCP, SUGT1, ENSG00000231703, CDKN3, ENSG00000250282, AC008522.1, RASL10B, AL732437.1, NVL, ENSG00000272853, MT-RNR1, ARNT2, IL5RA, LINC01750, KREMEN2, RPL38, MSL3P1, UNC5CL, ZNF84-DT, PSMD14-DT, CTCF, RAB31,
NAA25, MYO3B-AS1, SMTN, HISLA, UBAC2, TGFB3, ABHD14A-ACY1, RNU6-1327P, PDE9A, BDNF-AS, ENSG00000265794, ENSG00000272752, PTAFR, THUMPD3-AS1, DDOST, LOC105370103, BACE1, AL121906.1, AC024267.6, BRD4, ENSG00000279018, DDX11L5, SERINC2, KCTD6, LINC00272,
AL021707.5, CEP55, ENSG00000233684, CYSLTR1, AL132857.1, PATL2, LOC124900339, LINC01538, AC051649.1, MPZL3, TMOD2, ACBD3, CD82, ADAMTS6, ANKEF1, COMMD7, ZER1, AP000936.1, CMA1, PBLD, ZMYM1, ENSG00000204060, ENSG00000258384, KHDRBS1, H3C1,
ARID3A, ZC3HAV1L, SSPN-AS1, GLRX2, LCIIAR, LOC124906209, U2SURP-AS1, AAMP, ASL, TENT2, H3C7, CEP131, MPP2, GOLGA7B, BRD3OS, AC079352.1, NSD1, SEPTIN5, SH3PXD2B, PEX19, SULT1A1, ENSG00000258633, AC018926.2, HEXIM1, ENSG00000263369,
AC026458.2, OVOL1-AS1, MIR5681B, ZNF790, DHRS12, TRAF6, MARCHF9, NAAA, NUBP2, EPHA6, ORMDL3, CST13P, ANKRD13C, FSIP1, HOXD9, ENSG00000232736, EPHA5-AS1, LMO7-AS1, DNAJB1, PPP1R8, ENSG00000259053, NDUFB8, AC245041.2, HECW1-IT1, CORO7-PAM16,
CLDND2, KCNN2, AC117500.3, TENT5B, ABHD12, AL353708.3, ENSG00000272282, ERGIC1, PIGW, HLA-E, ST7-OT4, ZKSCAN2, SIGLEC12, AL359636.1, SMAGP, ENSG00000277206, ZNF497, ENSG00000236333, LINC01392, FLVCR1, CHCHD1, MCOLN3, MELTF-AS1, GXYLT1, AL158152.2,
GATA3-AS1, SNORD54, PRRT3, RPRML, RABGAP1L-AS1, MYBBP1A, ENSG00000239569, PTCD3, NDUFS7, AGFG2, IGLVIV-53, CDS1, URGCP-MRPS24, PRDM10, CEP95, ENSG00000259424, FBXO30, AZIN1, SNHG20, DBNL, LINC02098, ENSG00000267140, NELL2, ENSG00000233529, CKMT2-AS1,
GRM2, ENSG00000277460, PET117, TBPL1, ENSG00000230021, PPM1M, PHIP, ENSG00000234233, MAML1, AC004852.2, DNASE2, GMEB2, COLGALT1, ARFIP2, LOC107986837, RNF133, PHF3, RNA5SP468, ENSG00000251550, PRMT6, MIR5194, AC008080.3, PSMC6, RPL7AP83, ENSG00000242242,
LINC01944, FO704657.1, LPXN, NBEA, MAU2, ARL17B, MSH5-SAPCD1, ZNF609, RPS27P22, GALNT4, ENSG00000250508, OGFRL1, ZNF710, MIR17HG, AP003119.1, ENSG00000256987, NEURL4, TSNAX, ECT2, MIR5588, SCARNA16, ENSG00000273796, KIF1C, PRR16, CLTB,
MIR6781, PAWR, RUMY4, MYCBP2-AS1, IL7, YAE1-DT, ENSG00000279431, GALNT17, DNASE1L3, ENSG00000216331, DPY19L2P2, ENSG00000245552, RNASET2, SACS, RPH3AL, ZDHHC3, FGF1, ENSG00000255236, TMEFF2, ISM2, ZNF346, FEZ2, ENSG00000259353, ENSG00000252211, AC093916.1,
SLC16A10, SLC35B4, MLYCD, GRAMD4P8, FAT1, RSU1, ACER3, PICART1, SECTM1, FAM174A-DT, ASIC3, CLSTN3, GRIK5, LINC01291, PPP1R15B, LOC100996660, MCM10, ENSG00000254699, LIN7B, LNCMB1, KIF6, CYP26B1, GCC2-AS1, ATP11C, RIOK1,
ENSG00000213881, MAK16, ELAVL1, SLC60A1, AP002008.1, ENSG00000231207, ARF5, RPP40, CYP2R1, AC114956.3, SSC5D, ENSG00000226944, ENTPD2, TRA2B, TAL1, AC010907.2, FERMT3, TCAIM, LIPG, SWAP70, NUDT5, DDX3X, DOP1A, BDH2, PRDM8,
ENSG00000231802, ISG15, TADA1, EPSTI1, ARHGEF17-AS1, FKBP5, ENSG00000148362, HSPB7, EEF1AKMT1, RPL31P25, POU4F1, PITX2, NR4A3, KIF21B, RAB21, GGNBP2, LINC00485, DCSTAMP, RGP1, ANKRD63, AMDHD2, LINC00885, TIGD3, ZNF25-DT, ZBED5-AS1,
AC016526.4, SRP54, CASP8AP2, C9orf72, KIF22, RNU6-881P, ENSG00000237352, ENSG00000227376, FMNL2, FHIP1B, RN7SL36P, COL13A1, OTUD3, AL355075.4, DOCK4, RPH3A, TMEM60, AC008434.1, ENSG00000186047, ANP32B, WIPF2, XPO6, RPS29, TMEM40, ARL11,
CBR4, AC115102.1, BCR, MILIP, MPZL1, STPG2, DMWD, ENSG00000244879, RCN2, RNU6-1065P, ENSG00000226068, HERC2P2, B4GALNT4, MT-CO1, NCBP3, AC074212.1, MIR5093, PYGO2, MAZ, ENSG00000270876, MYH7B, ENSG00000259003, MT-TM, DACT1, ENSG00000276680,
LNCOC1, AL355297.3, TICAM1, ENSG00000272269, PSD3-AS1, IDE, ENSG00000136315, ARFRP1, ENSG00000231808, H1-10, FLCN, ENDOD1, ENSG00000239556, H3P41, RIC8A, RPL7L1, MESP1, ZNF439, ENSG00000258038, AP001160.3, ENSG00000260274, ENSG00000283663, FA2H, ENSG00000237945, NR2F2-AS1,
TCF3, ERVMER34-1, COQ7, SH3BGRL3, NBAS, ENSG00000268892, ENSG00000229931, PTK6, PRICKLE2-DT, ENSG00000244493, AC092667.1, ZNF516-AS1, ST6GALNAC6, GHDC, SEL1L2, LIF-AS2, SNORD60, RPS13P1, ENSG00000261232, ENSG00000226747, CD63, MOK, RFNG, ZC3H7A, MIR191,
ENSG00000187695, TMX4, ENSG00000225122, TLCD1, ENSG00000258017, ENSG00000264575, MIR4672, ARHGEF2-AS1, AC018521.7, C19orf44, RNF128, SNORD27, BMP2, RAET1K, ENSG00000253723, NECAP1, PHF24, TRBJ2-1, PLAGL1, FAHD2A, GPD2, TBATA, TAMALIN, PLA2G1B, MIR7974,
OGFOD3, KANK3, ENSG00000226954, ARHGAP15, ZBTB20-AS5, TRAF7, MGST1, HMGB3, LINC02815, SOS2, NOL3, SCP2, ENSG00000233008, PRDX5, ENSG00000238164, ZNF487, C2CD2L, NPHP1, GCLM, VPS37A, AC108488.1, CD9, GATD1-DT, PCDHGC5, GGT1,
LOC101927572, N4BP2L1, ZNF691, ENSG00000269590, ORC2, C4BPA, EIF1AX, AC003092.1, BCRP8, PRDX1, ENSG00000246898, CEP70, ATP5ME, TAB3, CCNDBP1, VCAN-AS1, ENSG00000281501, CCDC83, ZNF576, RPL23AP55, KCTD16, AC124283.1, ENSG00000226783, AQP7, MOB2,
GON4L, TMEM106C, POC5, LOC100288637, SNX15, MACC1-OT1, SSR1, ERG, HMGB1P19, MIR103B2, RPL5P16, ARTN, C3orf80, AC024581.1, CLIP1, ATP5MC2, CACNA1G, DHX38, RUNDC1, KCTD10, PKN2-AS1, DARS1-AS1, SORT1, RPS25P7, CENPC,
SNHG11, LAMA4, LINC00426, ENSG00000267852, USP38, PDLIM1, DNAI1, MIR6813, SFT2D3, ENSG00000248693, C7orf25, SPSB1, AL035701.1, LINC02316, CAB39L, PYY, ENSG00000243584, GLIPR1L1, PIK3R1, ATRN, LOC124900398, CD109, ARL4D, PSMD11, GCNT2,
CBX7, NEUROG2-AS1, PDLIM5, PARD3, ADAT1, DNAH12, CCDC181, GTPBP1, HDAC11-AS1, RN7SL83P, AP001363.2, ABCB10, NADK2, AC005394.1, LINC02018, AL158211.2, VKORC1L1, BAAT, AC011468.5, NFIB-AS1, AC018730.1, DOCK9, KDM4A, PEX10, RN7SKP85,
EIF2B1, RNF186, AC134682.1, CTSA, ENSG00000201308, MIR3189, SWT1, MMADHC-DT, MYT1L, ANO2, ENSG00000273015, ZNF41, PLEKHG1, OFD1, AC005746.2, MRPL12, KCNMB3, PADI2, CORO2B, NINJ1, CTSD, AC138811.1, RANBP1, PMEPA1, ENSG00000167774,
BORA, SPICE1, SCAMP3, ZWILCH, POLR2E, MT-TS1, GMDS-DT, CNPPD1, COA4, AC245052.1, FRMD4A, MYO9A, MFSD2A, ENSG00000228590, ZNF66, MEIS2, SLC25A39, SLC24A1, RAD9B, ZNF8-ERVK3-1, AP004609.1, LRRFIP2, FRMD4B, C5, AOX2P,
ENSG00000263435, TMEM70, SDR42E1, ENSG00000241397, MBD3, TMED10, ENSG00000254555, TGIF2-RAB5IF, ZNF774, TXNDC9, ZNF709, YWHAH, ZFAND2A-DT, AC004233.1, ENSG00000260101, CCNA2, MBNL1-AS1, RAB33A, DDX39A, ENSG00000276074, NBPF1, BBS7-DT, MIR1284, CD247, SPDYA,
FOXN2, SNAI1, MSANTD2, SRSF9, SLC12A6, LIMA1, CUL5, ATP13A2, SLC25A5-AS1, KLF5, SCARNA2, SOX15, PARP9, TNF, SOD3, ZNF527, EEF1D, RTL5, ENSG00000280152, SURF4, PFKFB3-AS1, SELENON, SELENOS, STK4-DT, BAHCC1,
PGM3, BOLA3-DT, SIAE, ACY3, BNIP1, PDAP1, GNPAT, ENSG00000223838, RBBP8-AS1, SCAF8, EIF3H, LOC100271832, TNFSF12-TNFSF13, MBD6, ENSG00000255700, AL353771.1, CLDN23, AGO3, Z93930.3, XKR4, CHD4, RIBC2, TSSC4, CEP89, CEP164,
GPC1, PPP1R13B-DT, DNAAF1, PIP4P1, NFU1, ENSG00000256633, NDUFA1, SLC7A5P1, ENSG00000250622, FAM107B, NDUFB4P3, IL23A, DDO, RALBP1, ENSG00000245958, ELF4, COMMD3-BMI1, HSBP1, IHH, ENSG00000233868, SETDB1, ENSG00000233695, SLC18B1, RNU6-1209P, ENSG00000280321,
PRMT7, LARS1, OR7A5, TCFL5, MIR3185, VAV1, CACHD1, MEFV, RORB, MARK2P18, ENSG00000230603, DVL1, SLC26A3, KCNIP4, AL354977.2, DUSP16, POP7, TRMT10A, HNRNPUL2, ENSG00000216775, METRN, NRG2, POLR3GL, LINC02614, HLA-DMA,
CPB2, CLDN5, AC002094.4, ZNF620, NBPF3, TFR2, PPDPF, HJV, BMS1, KAZALD1, ENSG00000279872, MRPL33, CNTN1, NONO, ENSG00000229498, HIKESHI, ENKUR, TNFSF10, RINL, ENSG00000256721, PYGO1, DGKD, LIPT2, FBXO16, ENSG00000255234,
STMN3, PINLYP, RN7SL446P, KIF20A, FOXO3, RNF135, PIP5K1A, RNF121, PPTC7, ENSG00000253912, ENSG00000229921, LSS, SMIM19, ENO3, RPUSD2, ZNF566-AS1, WNK4, PTK2, CYCS, TRIM21, DPP3, PPP1R37, RPL7AP47, UHRF2, ENSG00000232559,
ATP5PO, HMBS, EARS2, HEXB, MICB, ENSG00000250938, APCDD1L-DT, SORL1, TTPA, DNMBP, ENSG00000262708, LINC02893, AHSG, LINC01730, AKAP1, RPL35, MRPS27, RNF151, MXRA7, TRAPPC6B, ENSG00000269145, ZNF319, FAM131C, SNAPC4, LOC100419713,
COG8, AKIRIN2, S100B, ZEB1-AS1, FAM86GP, CDK13, ENSG00000225675, RESF1, ENSG00000229840, IFT172, BLTP1, PICK1, IGFBP1, RRP15, PDCD10, CORO1C, Z95114.4, SLC16A2, NPFFR2, AC008592.2, SCN8A, ENSG00000283549, NPW, ENSG00000230832, SEPTIN11,
AC117383.1, CIB4, FAM174B, ENSG00000273571, CD44, TBC1D28, MAPK15, ZNF687-AS1, KRTAP5-AS1, AC123595.2, ABI2, LINC00922, DORIP1, RBM27-POU4F3, PLEKHA7, ITGA5, MIR4674, COPS9, ABR, LRRC23, LINC00326, TTC9B, PLAUR, ENSG00000267268, SH3TC2-DT,
CDCA8, LRP12, ICAM4, MANEAL, GCKR, USP21, PRDM5, NCBP1, PPP1R2, PTGR1, SLC47A2, TCEANC, ENSG00000225422, RAB3A, AC010761.2, EP300, LINC03057, CSF1R, REPS2, ENSG00000235463, CADM4, ECI1-AS1, LGR5, IGLV3-22, ENSG00000241859,
TPBG, NME9, ENSG00000254182, CEP250, GAL, HSD11B2, ZNF184, BMP6, TBC1D20, STC2, LOC105372435, SNORA13, MRPS9, CRACR2A, FUOM, C17orf58, MS4A3, ATP5PB, YARS2, EID1, AC245014.3, ZNF100, RP9P, COSMOC, INTS3,
HUS1, ENSG00000256196, AC131902.1, TRIM61, ENSG00000213078, UBAC1, ART5, SPIN1, ENSG00000248275, ZNF470, AC100791.3, MIR4733, RALBP1P1, RN7SL50P, GNPTG, IQCF4P, ERAP1, ENSG00000260650, ATP1A1, ACSS3, ENSG00000228161, THAP5, ENSG00000226822, CREB3L2, MIMT1,
LRP6, PARS2, ENSG00000203709, CABYR, ENSG00000279569, HOXC10, SF3B3, EXOC3L1, LHFPL5, TEF, SENP1, ENSG00000224467, MOSMO, ATG2B, BDH1, ENSG00000228933, ENSG00000273106, AC027682.6, GTF3C6, CEP15, TMEM74, WWTR1, ENSG00000253477, LONRF3, ENSG00000259953,
RHOXF1-AS1, MERTK, RNU6-1231P, NAA38, ENSG00000270299, ZNF549, MRTFB, CCDC6, PLEKHA3, MAP2, INAVA, BAX, BRF1, TMUB1, RNF31, LRRC2, HSPB8, TMEM274P, GH1, ARAF, PPM1G, DNMT1, ASPHD1, TRPV2, CWC22,
ENSG00000212743, ETS2, KMT2D, PKHD1L1, MIR148A, GPRASP3, ENSG00000282995, IL9RP5, NRROS, ENSG00000215452, PBX4, LPP-AS2, MUCL1, NT5C2, PCNX4, ME2, CECR3, RPS18P11, CEP41, NSMCE3, TPP2, CCT4, OR56A4, SCAND3, EPB41L3,
ENSG00000227179, WTAPP1, ST6GALNAC2, HACD2, AL358473.1, GADL1, DHX16, LOC105374901, ENSG00000227775, MIR3150BHG, PYGM, RASAL2-AS1, APOL6, RNU5D-1, NUP210, GDPGP1, PLEKHM1P1, ZNF260, RHBG, PRR9, LINC02008, SLC52A3, UFD1-AS1, BUD13-DT, C1GALT1C1,
TSC22D3, POMT1, SETMAR, ITGAX, SENP6, SELENBP1, AK1, ENSG00000254336, CBLC, RPS15AP1, SMG1, HOXC13, SYCE1L, RRAGC, AC123786.1, LAIR1, SLC25A42, ENSG00000259066, PAOX, ENSG00000255339, AASDHPPT, LMNTD1, LPAR2, LOC100129844, RBM11P1,
AC104534.1, ENSG00000227406, SLC25A27, MICOS10, RPL26P29, CLCN5, MMP16, TXNL4B, EAF1, ENSG00000281620, DPY30, PHF1, AHNAK, KRTCAP3, AP000911.1, SMAD9, ZNF236, ENSG00000234699, ZBTB3, AP1G2, MTCL3, ENSG00000248538, TRIM27, LRRC78P, TMTC1,
PLA2G12A, HINFP, PELP1, IDH1, CCR10, ENSG00000260170, LINC02633, SOAT1, ENSG00000253852, TMEM267, SLC35E1, ENSG00000259340, ENSG00000256007, RER1, THSD7A, DAG1, SERPINI1, AL163953.1, ZNF213-AS1, SELENOTP2, PRLR, ENSG00000280221, ALG11, BTBD3, SMIM14,
ENSG00000267477, MAP9, AC012313.9, NGFR-AS1, PLAC8, FBXL16, LCMT1, MIR6089, AL021878.2, POU2AF1, ILDR1, TRBV26, GPR199P, ENSG00000234680, H2AC20, SLC16A3, CSNK2B, EPB41L4A, ZKSCAN5, KRIT1, PRTG, C9orf85, LINC01508, AC069079.1, WDHD1,
TMEM163, MIRLET7I, LINC01619, ENSG00000184414, ZMYND15, ENSG00000246877, FREM2, AL449983.1, TOMM20, ABCC6P2, MRPS31, RNF26, ACOT13, AP001412.1, CSTF1, GNB1, ENSG00000280232, LOC101928253, SLC17A3, RNU6-564P, CARD8, NDUFA7, CIMIP2C, ENSG00000257169, NTF3,
EPHB1, AL137779.1, CREB3, ENSG00000223847, IFNA2, AC107373.2, AL138885.2, ATP13A4, ENSG00000249372, GARIN5A, TLCD2, SKP2, CDK6-AS1, BZW1-AS1, TMEM95, RPL3, BICRA, ARHGAP18, CCDC38, MIR3142, ENSG00000256377, KLHL29, ZNFX1, AL158071.4, GABBR2,
LIFR-AS1, C19orf73, TLCD3A, ENSG00000258941, MED27, BLOC1S2, HSPA5-DT, RASSF8, ENSG00000224616, ENSG00000244668, ENSG00000223546, SELENOO, RAB11FIP3, HELLS, MEA1, SEMA3A, LPAR3, ENSG00000119812, C11orf97, ENSG00000260572, C11orf91, MATR3, LINC02576, ENSG00000254309, LOC105369728,
AP000997.3, ENSG00000267737, MS4A14, ENSG00000243243, PARP15, PMS2P3, MLLT1, MLXIP, NDUFV2, TGFB1I1, ENSG00000259242, ENSG00000261882, ENSG00000259322, LINC02612, AC079313.2, LRP1, BIK, IGHV3-30-2, CDX2, ZBTB10, AL451069.2, CARS2, DBI, MARK3, OR51K1P,
SAMD10, SLC35D4, ENSG00000250306, ZIM2, RACK1, GRID2, ENSG00000203441, ENSG00000260010, CUL2, RECQL4, RBCK1, POLDIP2, SIRT6, PLD6, ALDH2, ETV6, AC087280.2, ENSG00000248475, TXN2, ENSG00000225407, LYPD6, SH3YL1, PALS1, TNFRSF1B, TENT4A,
ENSG00000063587, GLS, RPRM, LINC01011, AP003900.1, SLITRK5, ZNF816-ZNF321P, ADGRL1-AS1, PRRT1, ENSG00000262539, TRMT10B, ITM2C, AC022613.2, OLA1, KIAA0930, ENSG00000254842, CYYR1-AS1, ENSG00000224671, TUT4, PXT1, ODAD3, SUSD1, ENSG00000263709, RAD21, ENSG00000242136,
CNRIP1, AC007527.1, HSF4, GCAT, DISP3, MAPK4, RN7SKP11, ACTL6B, PIWIL2, RALGAPA2, ENSG00000259164, SDCBP2-AS1, AC104187.1, PIEZO2, ENSG00000126861, ENSG00000241810, AL132657.1, CIAO1, WAC, ENSG00000230955, EFNA5, MAGEA4, AL136982.7, SEC23B, LINC01258,
ENSG00000261459, MAP3K13, SLC22A17, ENSG00000174840, AC010504.1, AVIL, AC060766.4, ENSG00000238008, NDUFA9, DRC1, POLR3E, LIG1, TGFBRAP1, AP1S3, ZNF321P, RPL36A, PTPDC1, TVP23B, SLC10A3, CUL1, AP001619.1, HMCN2, AC006449.6, DHTKD1, STMND1,
ARPP21, NDE1, GAL3ST1, KRABD4, ALKBH4, TRMT44, AC093725.2, ENSG00000278388, SCMH1, RCN1, KNSTRN, AL353803.2, NCAPG, PSMG3-AS1, CYSRT1, ANKRD31, PPIEL, ZBTB11, GABARAPL1, ARRDC1, ZNF653, EIF2AK3, FAM161A, RN7SKP284, WASL,
AC025437.3, AC084036.1, AC025178.1, C15orf40, LINC00707, ENSG00000258655, ENSG00000249743, SLC25A18, TUSC3, ENSG00000235665, UAP1L1, DTX1, TADA3, ZMYND19, MTCL2, CXorf58, KRT14, ENSG00000273341, AC016773.1, KIRREL2, ZNF416, RPS6KA5, TMED1, SPATS2, ABT1,
APOA2, HEATR4, AC068205.2, BZW1, HIRA, AMACR, ICA1, ENSG00000279393, H4C3, AFG3L1P, NAT1, GPR84, KIAA1671, MDH2, PTPMT1, CD59, NFAM1, SFMBT1, CREG1, LSM3, PRSS12, AL137796.1, ENSG00000217041, SLFN11, TYW5,
UBA2, F12, MIA, BCL11B, ENSG00000244239, CPAP, MMP12, ENSG00000279799, TXLNA, EEF1GP3, PPP2R1B, ENSG00000257476, ENSG00000223669, HMGB3P18, MIR638, STAG3, RAB3D, DNAJC7, ENSG00000283263, TIMM21, ACYP1, ENSG00000226652, IFT88, CGB1, ISYNA1P1,
APOM, INTS6, RALGAPA1P1, ENSG00000218180, IRAK1BP1, EPHX2, HSD17B1-AS1, MTCL1, SFPQ, COPS3, VGLL2, EDC4, UCK2, ENSG00000267299, AC007663.3, ENSG00000219682, ZNF235, AL358790.1, GSTZ1, AC243829.2, PTPN3, HMCN1, GPR6, SLC19A1, DPF3
